response to redox state
Homo sapiens, Gene Ontology annotations

Any process that results in a change in state or activity of a cell or an organism (in terms of movement, secretion, enzyme production, gene expression, etc.) as a result of a stimulus indicating redox state. Redox state refers to the balance of oxidized versus reduced forms of electron donors and acceptors in an organelle, cell or organ; plastoquinone, glutathione (GSH/GSSG), and nicotinamide nucleotides (NAD+/NADH and NADP+/NADPH) are among the most important.

Identifier: GO:0051775
Synonyms: redox signal response
Parent terms: is a response to stimulus
Child terms with annotated genes: cellular response to redox state (1)
Aspect: biological process
Evidence codes: IDA direct assay; IEA electronic annotation; NAS non-traceable author statement; TAS traceable author statement

Genes annotated directly (10):
- RYR2 (ryanodine receptor 2): involved in, IDA PMID:19226252
- SELENOS (selenoprotein S): involved in, IDA PMID:15063746
- GLRX2 (glutaredoxin 2): involved in, TAS PMID:11297543
- NPAS2 (neuronal PAS domain protein 2): involved in, IDA PMID:11441146; IEA
- RNF7 (ring finger protein 7): involved in, TAS PMID:10082581
- FKBP1B (FKBP prolyl isomerase 1B): involved in, IDA PMID:19226252
- SIRT2 (sirtuin 2): involved in, NAS PMID:12887892
- CLOCK (clock circadian regulator): involved in, IDA PMID:11441146; IEA
- ADH5 (alcohol dehydrogenase 5 (class III), chi polypeptide): involved in, IDA PMID:8460164
- BMAL1 (basic helix-loop-helix ARNT like 1): involved in, IDA PMID:11441146

Further genes annotated to more specific terms (1):
- ARHGDIB (Rho GDP dissociation inhibitor beta)
